# TG(20:4(5Z,8Z,11Z,14Z)/14:1(9Z)/20:4(5Z,8Z,11Z,14Z))

Organism: Homo sapiens
Source: Harmonizome dataset HMDB Metabolites of Enzymes
Set type: metabolite
Association: protein-metabolite associations by manual literature curation
Measurement: association by literature curation

Genes (34):
APOA4, LPL, P4HB, SLC27A1, CPT1A, APOA5, LIPA, APOC3, LIPC, PNLIPRP1, APOA1, LIPG, CPT1B, CES1, MOGAT3, APOB, MOGAT2, PLB1, MOGAT1, APOE, PNPLA4, CD36, CEL, DGAT2, PNLIP,
PNLIPRP2, CPT2, LIPF, LIPE, MTTP, PNPLA3, MGLL, DGAT1, CETP

Link: http://www.hmdb.ca/metabolites/HMDB54089
